# adherens junction maintenance

Organism: Drosophila melanogaster
Source: Gene Ontology annotations
Aspect: biological process
Evidence codes: IBA biological aspect of ancestor; IGI genetic interaction; IMP mutant phenotype

The maintenance of an adherens junction. An adherens junction is a cell-cell junction composed of the epithelial cadherin-catenin complex at which the cytoplasmic face of the plasma membrane is attached to actin filaments.

Genes annotated directly (7):
- cno (canoe): involved in, IBA
- Csk (C-terminal Src kinase): involved in, IMP PMID:16399076
- p120ctn (p120 catenin): involved in, IMP PMID:18166433
- Patj (patj): involved in, IGI with shg PMID:23128243
- Rab11 (Rab11): involved in, IMP PMID:17715175
- Rho1 (Rho1): involved in, IMP PMID:25079692
- shi (shibire): involved in, IMP PMID:16326392

Further genes annotated to more specific terms (1):
- crb (crumbs)

Identifier: GO:0034334
Parent terms: is a adherens junction organization; is a cell-cell junction maintenance
Child terms with annotated genes: zonula adherens maintenance (1)
